Gene set: ubiquitously
Species: Homo sapiens
Database: Harmonizome dataset GeneRIF Biological Term Annotations
Set type: biological term
Association: gene-biological term associations from literature-supported statements describing functions of genes
Measurement: association by literature curation

Genes (93):
AAAS, AASDH, ABL1, AP1M1, APP, ARHGEF40, AS3MT, ATG9A, B9D2, BAX, CADM1, CHCHD7, CIB1, COL16A1, CPTP, CSF2RA, CTBP2, CYGB, DDX5, EBPL, ETS1, ETV4, F10, F2RL2, FBXW12,
FN1, FYN, G6PC3, GADD45A, GPAT3, GSK3B, GSTO2, HMGB1, HMGB2, HRAS, HSD17B2, HTT, IDI1, IL17A, IRS1, ITPR1, LRRK2, MAL2, MAT1A, MAT2A, MIR16-1, MIR24-1, MVP, MYG1, NAP1L1,
NAP1L2, NAP1L4, NASP, NIPAL3, PARP1, PLEKHM1, PLG, PRKN, PRKRA, PRNP, PTGS2, PUM1, RAB34, RABGAP1, RAD18, RAVER1, RFX7, RGS21, RIGI, SEC61A1, SERF1A, SERF2, SIRT1, SLC10A4, SPTLC1,
SRPK1, SSBP1, SSBP2, STIM1, STIM2, STK25, TAL1, TAX1BP3, TBC1D10A, TBC1D10B, TOMM20, TOMM70, TOR1A, TPD52L1, TPD52L2, TRIM8, UXT, WASHC5
